Annular epidermolytic ichthyosis
Homo sapiens, Orphanet rare diseases and associated genes

A rare clinical variant of epidermolytic ichthyosis (EI) characterized by the presence of a blistering phenotype at birth and the development from early infancy of annular polycyclic erythematous scales on the trunk and extremities.

Identifier: ORPHA:281139
Parent terms: is a Keratinopathic ichthyosis

Associated genes (2):
- KRT1 (keratin 1): disease-causing germline mutation(s), PMID:10053007
- KRT10 (keratin 10): disease-causing germline mutation(s), PMID:9856845 PMID:9036939
